# cellular response to leucine starvation

Organism: Homo sapiens
Source: Harmonizome dataset GO Biological Process Annotations 2025
Set type: biological process
Association: gene-biological process associations from curated gene annotations
Measurement: association by literature curation

Genes (12):
ATF4, GDNF, LARS1, MTOR, RNF167, RRAGB, RRAGD, SAR1A, SAR1B, SESN1, SESN2, SESN3

Link: http://amigo.geneontology.org/amigo/term/GO:1990253
